Organism: Homo sapiens
Source: GeneSigDB
Tissue: Stem Cell
Study organism: Human
Platform: affy_U133A
Source paper: PMID 16849537, SuppTable41

Genes (79):
- NRCAM (neuronal cell adhesion molecule)
- NMRK1 (nicotinamide riboside kinase 1)
- PELI1 (pellino E3 ubiquitin protein ligase 1)
- CYRIA (CYFIP related Rac1 interactor A)
- IGFBP3 (insulin like growth factor binding protein 3)
- MYCN (MYCN proto-oncogene, bHLH transcription factor)
- BMP5 (bone morphogenetic protein 5)
- MYOD1 (myogenic differentiation 1)
- JUN (Jun proto-oncogene, AP-1 transcription factor subunit)
- FGF9 (fibroblast growth factor 9)
- AQP3 (aquaporin 3 (Gill blood group))
- MOXD1 (monooxygenase DBH like 1)
- VAV3 (vav guanine nucleotide exchange factor 3)
- HDAC5 (histone deacetylase 5)
- ZFP36L2 (ZFP36 like 2 zinc finger CCCH-type)
- PLK2 (polo like kinase 2)
- GAREM1 (GRB2 associated regulator of MAPK1 subtype 1)
- ITPKB (inositol-trisphosphate 3-kinase B)
- PPP1R14B (protein phosphatase 1 regulatory inhibitor subunit 14B)
- CARHSP1 (calcium regulated heat stable protein 1)
- ANK1 (ankyrin 1)
- ABAT (4-aminobutyrate aminotransferase)
- TCF4 (transcription factor 4)
- MSTN (myostatin)
- ALK (ALK receptor tyrosine kinase)
- RWDD3 (RWD domain containing 3)
- DCX (doublecortin)
- ZNF395 (zinc finger protein 395)
- NUP93 (nucleoporin 93)
- MET (MET proto-oncogene, receptor tyrosine kinase)
- OSTF1 (osteoclast stimulating factor 1)
- NR2F2 (nuclear receptor subfamily 2 group F member 2)
- DIPK1A (divergent protein kinase domain 1A)
- MMD (monocyte to macrophage differentiation associated)
- GLRX (glutaredoxin)
- MYL11 (myosin light chain 11)
- TMEFF1 (transmembrane protein with EGF like and two follistatin like domains 1)
- FBXO16 (F-box protein 16)
- MEG3 (maternally expressed 3)
- FGGY (FGGY carbohydrate kinase domain containing)
- COL11A1 (collagen type XI alpha 1 chain)
- ANK2 (ankyrin 2)
- EYA1 (EYA transcriptional coactivator and phosphatase 1)
- STATH (statherin)
- SKP2 (S-phase kinase associated protein 2)
- MYO18A (myosin XVIIIA)
- OLFML3 (olfactomedin like 3)
- EPB41L4B (erythrocyte membrane protein band 4.1 like 4B)
- NTAN1 (N-terminal asparagine amidase)
- THEMIS2 (thymocyte selection associated family member 2)
- TMX4 (thioredoxin related transmembrane protein 4)
- SOX11 (SRY-box transcription factor 11)
- TNFAIP3 (TNF alpha induced protein 3)
- FAM3C (FAM3 metabolism regulating signaling molecule C)
- VWA5A (von Willebrand factor A domain containing 5A)
- ARRB1 (arrestin beta 1)
- JAKMIP2 (janus kinase and microtubule interacting protein 2)
- ASS1 (argininosuccinate synthase 1)
- GPM6B (glycoprotein M6B)
- TMEM47 (transmembrane protein 47)
- MN1 (MN1 proto-oncogene, transcriptional regulator)
- FGFR4 (fibroblast growth factor receptor 4)
- ACKR3 (atypical chemokine receptor 3)
- GADD45A (growth arrest and DNA damage inducible alpha)
- MORC4 (MORC family CW-type zinc finger 4)
- POU4F1 (POU class 4 homeobox 1)
- PDP1 (pyruvate dehydrogenase phosphatase catalytic subunit 1)
- CXCR4 (C-X-C motif chemokine receptor 4)
- TCF7L2 (transcription factor 7 like 2)
- GATM (glycine amidinotransferase)
- NEBL (nebulette)
- CD9 (CD9 molecule)
- ACAT2 (acetyl-CoA acetyltransferase 2)
- PRKAR2B (protein kinase cAMP-dependent type II regulatory subunit beta)
- NELL1 (neural EGFL like 1)
- ATP2B4 (ATPase plasma membrane Ca2+ transporting 4)
- PDGFD (platelet derived growth factor D)
- TBC1D9 (TBC1 domain family member 9)
- ADAM10 (ADAM metallopeptidase domain 10)

Signature: StemCell_Davicioni06_106genes
Supplementary Table S4. Genes differentially expressed  between PAX-FKHR and fusion-negative RMS cell lines
